# cysteine-type deubiquitinase activity (GO:0004843)

Organism: Mus musculus
Source: miEAA, GO Annotations indirect mature

microRNAs (104):
mmu-let-7b-5p, mmu-miR-105, mmu-miR-10a-5p, mmu-miR-10b-5p, mmu-miR-1194, mmu-miR-1195, mmu-miR-1199-5p, mmu-miR-124-3p, mmu-miR-126a-5p, mmu-miR-129-1-3p, mmu-miR-129-2-3p, mmu-miR-129-5p, mmu-miR-1298-5p, mmu-miR-136-5p, mmu-miR-149-5p, mmu-miR-150-5p, mmu-miR-15a-5p, mmu-miR-17-5p, mmu-miR-181a-5p, mmu-miR-181b-5p, mmu-miR-1896, mmu-miR-1933-3p, mmu-miR-1954, mmu-miR-1960, mmu-miR-1964-5p,
mmu-miR-1971, mmu-miR-1981-5p, mmu-miR-19b-3p, mmu-miR-203-3p, mmu-miR-218-5p, mmu-miR-223-3p, mmu-miR-23a-3p, mmu-miR-24-3p, mmu-miR-26a-5p, mmu-miR-27a-5p, mmu-miR-291a-3p, mmu-miR-294-3p, mmu-miR-295-3p, mmu-miR-297a-5p, mmu-miR-297b-5p, mmu-miR-297c-5p, mmu-miR-29b-3p, mmu-miR-301b-3p, mmu-miR-302a-3p, mmu-miR-302b-3p, mmu-miR-302c-3p, mmu-miR-302d-3p, mmu-miR-3064-5p, mmu-miR-3067-5p, mmu-miR-3085-3p,
mmu-miR-3089-5p, mmu-miR-3097-3p, mmu-miR-30e-5p, mmu-miR-3102-3p, mmu-miR-3102-5p, mmu-miR-3106-5p, mmu-miR-3110-5p, mmu-miR-324-3p, mmu-miR-326-3p, mmu-miR-329-3p, mmu-miR-330-5p, mmu-miR-339-5p, mmu-miR-340-5p, mmu-miR-342-3p, mmu-miR-344d-3p, mmu-miR-344e-3p, mmu-miR-346-5p, mmu-miR-34b-5p, mmu-miR-350-3p, mmu-miR-362-3p, mmu-miR-362-5p, mmu-miR-375-3p, mmu-miR-384-3p, mmu-miR-410-3p, mmu-miR-425-5p,
mmu-miR-434-3p, mmu-miR-466f-3p, mmu-miR-466i-3p, mmu-miR-466m-3p, mmu-miR-466o-3p, mmu-miR-466q, mmu-miR-467f, mmu-miR-5101, mmu-miR-5104, mmu-miR-5119, mmu-miR-5125, mmu-miR-5127, mmu-miR-541-5p, mmu-miR-546, mmu-miR-590-3p, mmu-miR-664-3p, mmu-miR-665-3p, mmu-miR-669f-3p, mmu-miR-669n, mmu-miR-675-3p, mmu-miR-677-5p, mmu-miR-692, mmu-miR-703, mmu-miR-706, mmu-miR-717,
mmu-miR-758-3p, mmu-miR-7b-5p, mmu-miR-873a-5p, mmu-miR-9-5p
